Heart-L2-Mast
Homo sapiens, Enrichr library Azimuth 2023

Set type: marker genes of a cell type
Resource: https://azimuth.hubmapconsortium.org/

Genes (9):
- CDK15 (cyclin dependent kinase 15)
- CPA3 (carboxypeptidase A3)
- HPGDS (hematopoietic prostaglandin D synthase)
- IL18R1 (interleukin 18 receptor 1)
- KIT (KIT proto-oncogene, receptor tyrosine kinase)
- NTM (neurotrimin)
- RAB27B (RAB27B, member RAS oncogene family)
- SLC38A11 (solute carrier family 38 member 11)
- SLC8A3 (solute carrier family 8 member A3)
